LARP7 HepG2
Homo sapiens, ENCODE eCLIP, as collected in the RBP Gene Set Collection v1.0

Content: genes whose RNA carries reproducible eCLIP peaks of the protein in the named cell line

Bound RNAs (238):
SNORD45A, GRAPL-AS1, ARHGAP42, SNORD72, SLC25A3, SNORD14A, GPC3, SNHG5, SNHG4, RN7SKP292, RPS8, RN7SKP37, RN7SKP107, SNORD116-15, SNORD14B, HSPA9, THAP9-AS1, RPL23A, SNHG16, SCARNA6, RN7SKP173, SNORD69, ACTR5, APOB, SNORD70B,
SNORD17, MATR3, SNORD18B, ENPP1, RN7SKP115, CCAR1, ZFAS1, TNPO2, RN7SKP47, SNORD24, RN7SKP113, NCAPD2, RPS3, RABGGTB, KIF24, RN7SKP102, GAS5, RN7SKP9, SNORD53B, RN7SK, RPL39, CMKLR2-AS, SNHG10, TSR1, ATG16L1,
RPL17, RN7SKP148, RBMX, RN7SKP280, SNORA74A, SNORD13, EEF1B2, NOP56, SNORD14C, ZNF277, RN7SKP193, SNORD5, SNORD3C, RN7SKP119, TMEM107, PTCD3, SNORD28, SNORD116-1, WDR43, SNORD15A, SNORD102, SNORD99, SCARNA5, KPNA4, AKAP12,
MIR3609, SNORD46, RN7SKP8, SNORD26, RN7SKP250, SNORD2, SF3B3, UBAP2, SNRPB, RN7SKP290, TEX14, SNORD70, SNORD8, EIF4A2, RPL17-C18orf32, SNORD90, RN7SKP246, RN7SKP45, RN7SKP268, SNORD93, RN7SKP176, SNORD111B, SNORD3D, GNL3, SNORD94,
SLC39A11, LINC00470, SNHG7, SNORD121B, SNORA17A, RN7SKP91, SNORD111, EEF2, SNORA13, SNORD58C, CEP295, SNHG1, SCARNA13, TRRAP, SENP3-EIF4A1, EIF4A1, SNORD45B, NOP53, EPB41L4A-AS1, SNORD116-25, RN7SKP226, RPS13, SNORA69, SNORD82, RN7SKP291,
KCTD19, SNORD16, HSPA8, FN1, SNORD59A, RN7SKP130, SNORD11, RN7SKP297, RN7SKP187, SNHG12, SNORD92, SNORD3B-1, RN7SKP230, SNORD18C, PUM1, SNORD45C, UBAC2, SNORD36C, RN7SKP144, SNORD117, RPS12, RN7SKP200, SNORD61, ATP5F1B, RN7SKP90,
RPS11, SNHG26, SNHG30, DDX39B, snoZ196, RN7SKP80, RN7SKP74, SNHG14, SNORD51, UQCC1, RPL4, SCARNA17, SNORD19C, SNORD63, RN7SKP203, PLCG2, RN7SKP175, SNHG29, OVOL2, SNORD14E, SNORD9, SNHG19, RN7SKP79, SCARNA10, RN7SKP72,
RN7SKP36, TAF1D, RN7SKP160, SNORA53, SNORD1A, SNORD42B, SNORD49A, SNORD12C, ALB, SNORA32, RN7SKP163, SNORD60, ACADM, SNORD96A, SNORD11B, SNORD12B, RN7SKP93, SNORD124, RNA5SP359, SNORD58B, RRP7BP, RC3H2, NOP58, U3, SNORD36B,
SNORD118, RN7SKP71, SNORD20, SNORD67, SNORA41, RN7SKP118, SCARNA9, RN7SKP180, NUCLEOLIN, SNORD91A, SEC31A, CHD8, SNORD56, RPL7A, SNORD101, TBC1D14, ATP6V1G2-DDX39B, SNX5, SCARNA7, MED24, RPL37, SNORD98, SNHG22, RACK1, SNORD14D,
SNORD1C, SNORD7, RN7SKP245, CKAP5, SNORD15B, SNORD37, RPL21, SNORD10, RN7SKP255, RN7SKP112, SNORD23, SNORD1B, SNORD35B
